Organism: Homo sapiens
Source: GenCC gene-disease validity submissions

Genes (2):
- PCNA (proliferating cell nuclear antigen): limited (autosomal recessive, ClinGen) PMID:8621631 PMID:18854411
- UBR4 (ubiquitin protein ligase E3 component n-recognin 4): limited (autosomal dominant, PMGRC)

Disease: hereditary ataxia
Identifier: MONDO:0100309
